Organism: Homo sapiens
Source: Harmonizome dataset COMPARTMENTS Experimental Protein Localization Evidence Scores
Set type: cellular component
Association: protein-cellular component associations by integrating evidence from experimental studies
Measurement: association by data aggregation

Genes (190):
TMPO, TPR, LMNB1, EMD, PCM1, RNF6, NUP153, PALB2, RAB29, SUN2, BKGD, TOR1AIP1, PCSK7, SYNE2, NUP35, SENP1, NLRP10, DHRS4, SLC2A13, TOR1A, KIAA0930, RPS6KA2, ZNF487, ZNF484, SDCBP,
ZBTB41, SLC16A3, LCORL, PROCA1, RNF5, TCHHL1, LBR, CORO1C, GPR183, GTPBP4, SLC39A10, RETREG3, FAM169A, NOPCHAP1, TRIB3, POFUT4, ANKRD45, DHX37, CAPG, ERC1, CCDC34, TBC1D22B, COPZ1, LEMD2, CMSS1,
DGKH, CSKMT, CENPT, NDUFB4, TNKS, FZR1, SAMD15, PGRMC2, STPG1, EOGT, RECQL5, CDS1, CCDC125, CREB3L4, TSPO, ARHGAP10, ZNF124, BMPR1B, ZNF521, CADM4, ZMYM2, BCO2, CYB5D2, PRPF38A, SNUPN,
INTS14, RB1CC1, MIB1, EIF2B4, ZNF749, ZBTB4, NEK1, POM121C, NUP50, TXNDC9, THAP7, ATE1, ZNF329, DNAJC2, SUMO1, RBMX2, ULBP3, DAO, CRAT, TMEM97, TENT4A, ARFGAP1, RNF157, KPNB1, TET1,
RFX7, UGT8, TMEM205, AHCTF1, MRPS14, MRPS15, HSD17B1, WDR3, KIF3C, RABAC1, C5orf22, MKRN1, CUEDC2, CERS2, TRAPPC11, AAAS, SYNE1, TBC1D19, CNKSR3, GCH1, METRN, ZC3HC1, NUP155, CCDC77, NSD2,
APEH, MARK3, ZNF213, HFE, FAM76B, DKK1, CCDC71, BRIP1, NHSL3, NUP62, GPN3, EPCAM, EPGN, SLC75A1, C2orf42, PROS1, PHF20, YBX1, AEN, EVI2B, AMPD3, ANXA5, ANXA1, DNAJB9, DNAJB2,
RCC1, ARL6IP6, CEP170, PUM2, TMX4, IL33, HSD17B10, XPO1, BRAP, PSAT1, ABHD18, C2CD2L, ZNF407, CDC14B, IL18BP, CKAP2L, CASC3, ZBTB1, MSTO1, NAV3, KRTAP25-1, SIPA1L3, MRPS23, TMEM109, NANP,
PALM3, KIAA1549, AKIRIN1, ARFGEF2, RAP1GAP2, TNRC18, BLTP3A, STARD13, ARMCX6, CEP70, IPO5, AK9, ANKRD37, MRTO4, BRDT

Gene set: envelope
A multilayered structure surrounding all or part of a cell; encompasses one or more lipid bilayers, and may include a cell wall layer; also includes the space between layers. (Gene Ontology, GO_0031975)
